Compound: MK-571 sodium
Species: Homo sapiens
Database: DSigDB
Evidence: PubChem bioassay activity

Targets (5):
- AHR (aryl hydrocarbon receptor): Potency 1.8834 uM; AhR Potency (uM) 7.07838 uM
- AR (androgen receptor): Ratio Potency (uM) 24.85 uM
- ESR1 (estrogen receptor 1): Potency 2.371 uM; Potency 7.5624 uM; Ratio Potency (uM) 18.9959 uM
- NR3C1 (nuclear receptor subfamily 3 group C member 1): Potency 8.4852 uM
- TDP1 (tyrosyl-DNA phosphodiesterase 1): Potency 16.7889 uM
